Large granular lymphocyte leukemia
Homo sapiens, Enrichr library Rare Diseases AutoRIF ARCHS4 Predictions

Set type: genes associated with a disease
Resource: https://amp.pharm.mssm.edu/geneshot/

Genes (200):
ABCA7, ABTB1, ACAP1, ADAM8, ADCY7, ADGRE2, ADGRE5, AKNA, ALOX5, AOAH, AP5B1, APBB1IP, APOBR, ARAP1, ARHGAP25, ARHGAP27, ARHGAP30, ARHGAP4, ARHGAP45, ARHGAP9, ARHGEF1, ARPC1B, ARRB2, B2M, BCL3,
BTN3A1, BTN3A3, CARD11, CASP4, CCDC88B, CD37, CD3E, CD4, CD48, CD53, CDC42SE1, CFP, CORO1A, CORO7, COTL1, CSF2RB, CSK, CTSS, CYBA, CYTH1, CYTH4, DEF6, DENND1C, DOCK2, DOCK8,
DOK2, DOK3, DPEP2, EFHD2, EHBP1L1, ELF4, ETS1, EVI2B, FERMT3, FGD3, FGR, FMNL1, GBP2, GIMAP1-GIMAP5, GIMAP5, GMIP, GNAI2, GPSM3, GRK2, GRK6, HCK, HCLS1, HLA-A, HLA-B, HLA-C,
HLA-E, ICAM3, IFI16, IKZF1, IL10RA, IL16, IL17RA, IL2RG, IL4R, IL6R, INPP5D, IRF1, IRF9, ISG20, ITGAL, ITGAX, JAK3, JAML, KLF13, LAPTM5, LCP1, LCP2, LGALS9, LILRB2, LILRB3,
LIMD2, LITAF, LPXN, LRCH4, LRRC25, LSP1, LYN, MAN2B1, MGAT1, MOB3A, MX2, MYD88, MYO1F, MYO1G, MYO9B, NADK, NBEAL2, NCF1, NCF1B, NCF1C, NCF2, NCF4, NCKAP1L, NFAM1, NFKB2,
NLRC5, NOD2, OAS2, OSCAR, PARP10, PARVG, PIK3CD, PIK3R5, PILRA, PLCB2, PLEKHO2, PPM1M, PPP1R18, PRKCD, PRKCH, PSD4, PSTPIP1, PTK2B, PTPN6, PTPRC, RAC2, RASAL3, RASGRP2, RASSF5, RELB,
RGS14, RHOG, RIN3, RIPOR2, RNF166, RPS6KA1, RUNX3, SASH3, SBNO2, SECTM1, SELPLG, SH3BP1, SHKBP1, SIGLEC9, SIPA1, SMAP2, SP110, SPI1, STAT6, STK10, STX11, STXBP2, SUN2, TAGAP, TAP1,
TBC1D10C, TCIRG1, TFEB, TGFB1, THEMIS2, TLR2, TLR8, TMC6, TMC8, TNFAIP8, TNFRSF14, TNFRSF1B, TNIP1, TRAF3IP3, TRIM22, TYK2, TYMP, UNC13D, VASP, VAV1, VSIR, WAS, WIPF1, ZAP70, ZDHHC18
